superficial stratum of r7BI
Mus musculus, Enrichr library Allen Brain Atlas

Set type: genes expressed above or below the brain average in a brain structure
Resource: http://www.brain-map.org/

Up-regulated or higher (301):
LOC730159 Tmem171 Dytn Gpr82 Slc40a1 Gpha2 Gpx7 Tmc4 Patl2 Znrd2 Hoxd10 Prss35 Tbpl2 Crisp2 Slc24a4 Pkd2l2 Anks6 Gpr142 Hmx1 Ell3 Mcm3 Ehmt1 Tmc1 Gsdmd C4ORF51
Gpr183 Lgr5 Tut4 Gramd2b Pkd1l1 Mrgpre Mcm6 Cnga2 Tmc6 Kcnj16 Il12rb1 Frg1 Cox16 Mospd3 Vwa5b1 Ephb4 Msh2 Usp40 Apoa1 Pot1a Ptcra Saxo1 Cbx8 Ddb2 C16ORF95
Wbp2nl Ano2 Ccne2 Sema3b Adam19 Tas2r138 Taf1d Ccs Krt4 Elf4 Atp7a Traf3 C1ORF74 Arhgap42 Tmem17 Cpxm1 Birc3 Or2t6 Ttbk1 Tmem229a Zdhhc4 Myl12b Prodh2 Dusp2 Apcs
Rnf222 Prpf3 Txndc8 Cog8 Nt5c1b Prpf4b Mgst2 Zdhhc21 Mki67 Cd3e Prrg4 Casp8ap2 Egf Or4b1 Trpv1 Slc9a5 Actr5 Lyzl6 Pde8a Atp1b4 Lamp3 Tjp3 Ppp1r27 Cd80 Or2c1
Acmsd Klhl25 Pou4f1 Gpr139 Crbn Ccdc110 Ifng Pfkfb1 C1qtnf6 Rnf7 Garin5b Katna1 Acsl1 Frmd4b Il20ra Flt3l Lyg2 Gemin5 Aff1 Nr1h3 Chrnb3 Slamf1 Tln1 Ppm1d Arpc1b
Or51e1 Hpx Upk1b Iqck Nlrp9b Ocm Igf1 Mpp4 Aoc3 She Cd46 H3c8 Rasgrp3 C20ORF195 Frs3 Dsc2 Lamb2 Zfx Cav1 Hilpda Gphb5 Irak1bp1 Tcfl5 Bpifb4 Irak3
VN1R4 Lad1 Otop1 Tpmt Pask Lrr1 Slc26a3 Plac8 Galnt1 Or1d2 Pou2f3 Fam170a Lcn9 Zbtb6 Tex13b Rwdd4a TAS2R4 Shq1 Ucp3 Btn1a1 Pcdhga2 Acad8 Plekhg4 Ddx11 Cyp1a1
Mc3r Fbxo17 Npc1l1 Ptov1 Mitf Bend3 Gbx2 Muc20 Fcgbp Ccdc34 Irgm1 Zfp503 Kcnrg Phldb2 Dnase1 Smurf1 Dpysl4 Paqr8 KIAA1324L St8sia4 Btnl9 Cd19 Gsx2 Slc25a47 Rbm4b
Syce2 Eif4ebp3 Mmp3 Npb Il6ra Dus4l Xpnpep2 Nr1h4 C9ORF64 Parvb Kctd5 Tmem204 Tph2 Atp2c2 Nr0b2 Grin3b Nkain3 Hdac10 Stx19 Tceal7 Pcnx3 Spint4 Corin Adamts10 LOC100505478
Ciao2a Gpr153 Sycp3 Immp2l Tshb Myh7 Il10ra Nr2c1 Hspa12b C10ORF62 Wdr72 Psma8 Engase Umodl1 F2rl2 Nde1 C16ORF78 Tex28 Zfp341 Pear1 Pla2g4a S100a10 Il5ra Awat1 ZNF208
Aif1 Spn Setbp1 Rfc3 Foxa3 Ccr4 Frem2 Prpsap1 Pcdhb1 Ccl4 Adamts6 Slc2a4 Stbd1 Vac14 Sft2d2 Abhd10 Gpr45 Ctrl Heatr5a Npffr2 Sema4f Mast4 Ikzf4 Mrgprg Fmn1
UTP14C Tnfrsf14 Igbp1 Adam29 ZNF189 Or10j5 C2cd4c Thada Ednra Relb Bnipl Pou4f3 Kcnmb2 Tmem54 Arhgap28 Cndp1 Ndst2 Ssbp1 Slc18a1 Oasl2 Agr2 Fam170b Klhl15 Fezf1 Slc6a18
Ambn

Down-regulated or lower (300):
Aco2, Acta1, Agbl5, Agxt, Ahsa1, Akap10, Angel1, Ap4e1, Apip, Appl1, Arf1, Arhgap44, Arrb2, Asrgl1, Atad3a, Atat1, Atp6v0a2, Atp6v1b2, Atp6v1d, Bbc3, Bbs7, Bcl2l14, Bicdl2, Bptf, Brwd1,
C12ORF55, C1ORF111, C8g, Cacna1d, Capns1, Cavin3, Cbfa2t2, Ccdc91, Ccl24, Ccnb3, Cct2, Cd200r1l, Cd47, Cdc42bpa, Cdk10, Cdk7, Cenpe, Cga, Chd4, Chga, Chrna10, Cib4, Cirbp, CLCA4, Clip2,
Col13a1, Copb1, Cryz, Cstf2t, Ctdsp2, Ctsf, Cul1, Dcaf1, Ddo, Depdc1a, Dis3l2, Dlg1, Dlx3, Dmrtc2, Dnaaf11, Dnai4, Dnajc27, Dner, Dnmt1, Dop1b, Dph2, Dtnb, Dtx4, Edem2, Eed,
Eef1a1, Efcab6, Eif2ak2, Eif2b1, Eif3g, Emilin1, Eng, Ero1a, F8, Fam133b, Fbxl5, Fbxo21, Fgf14, Fkbp15, Flvcr2, Frmd8, Fzd5, Gabrg2, Galnt13, Gdap1l1, Gdi1, Get3, Gga1, Git2, Glt6d1,
Gnas, Gpbp1, Gpr162, Gtpbp6, Hmg20a, HMP19, Hnrnpu, Hp, Hr, Hsf5, Hspa5, Htra4, Hvcn1, Ifit1bl2, Igfbp7, Igfbpl1, Il23a, Il31ra, Irx1, Itfg1, Katnal1, Kcnk16, Kcnn4, Kdelr1, Kif22,
Kif2b, Klf3, Klhl17, Lamb1, Lancl1, Leprotl1, Lsm11, Ltbp4, Madd, Malt1, Map3k12, Mapk8ip2, Mdh1, Med12l, Med30, Metap2, Mettl25b, Mlph, Mlx, Mon1b, Morc3, Mri1, Mrpl45, Psap, Myl6,
Myt1l, N4bp2l2, Napb, Nars1, Ncam2, Ncaph, Ncdn, Nck1, Ndfip1, Ndor1, Ndrg3, Ndufs3, Neu3, Nfkbiz, Nme6, Nr1d2, Nr2f2, Ntan1, Nup214, Olfml3, Olig2, OR13C8, Osbp2, Osbpl2, P2rx3,
Pabir1, Paf1, Pafah1b1, Papolb, Pcid2, Pcp4, Pdha1, Pdss1, Pdzd2, Pdzrn4, Pfkl, Pgls, Pgm2l1, Pigs, Pirb, Pmvk, Pnp, Pou3f2, Ppa2, Ppp4r1, Ppp6r2, Ppp6r3, Ppt2, Prpf19, Prpf6,
Prrc2a, Psmd4, Rab11fip3, Rab3a, Ranbp9, Rangap1, Rasgrf1, Rbm15b, Rcn2, Rd3, Reep5, Rela, Rfx4, Rnf38, Rnf8, Rpl10, Rpl6, Rpl7, Rplp0, Rsf1, S100a8, Samsn1, Sap30bp, Scarb1, Scg5,
Sebox, SERPINB4, Serpinb8, Set, Sfrp5, Sh3rf2, Slc10a2, Slc17a9, Slc24a3, Slc27a1, Slc29a3, Slc39a4, Slc39a7, Slc46a2, Slc7a4, Snap25, Snapc3, Snu13, Snx13, Snx18, Snx3, Sorl1, Sos1, Srfbp1, St6gal1,
St8sia2, Stk25, Syngr2, Synj1, Syt1, Syt6, Tafa2, Tcea1, Tead2, Tfcp2, Tff1, Tm2d3, Tm4sf1, Tmed10, Tmem138, Tmem59l, Tnfrsf21, Tnpo3, Trim40, Ttc4, Ttc5, Tubb2b, Tubgcp2, Txndc9, Txnl4a,
U2af2, Ube2j1, Ubl3, Ucn, Ugt1a1, UGT1A4, Urgcp, Usf1, Usp47, Usp51, Vash2, Vps37b, Wdr41, Wfs1, Whamm, Ywhae, Zdhhc1, Zdhhc24, Zfp14, Zfp239, Zfp426, Zfp629, Zic4, ZNF606, ZNF705A
